Organism: Homo sapiens
Source: Enrichr library Human Phenotype Ontology
Set type: genes associated with a phenotype
Resource: http://www.human-phenotype-ontology.org/

Genes (9):
CHRNA1, CHRND, CHRNG, FERMT1, GJB2, GLE1, NSDHL, POMP, RAPSN

Gene set: Amniotic constriction ring (HP:0009775)
